Organism: Mus musculus
Source: miEAA, miRBase Seed family mature

microRNAs (1):
- mmu-miR-6546-3p

microRNA set: AGCGAAG
